Organism: Homo sapiens
Source: Enrichr library Jensen COMPARTMENTS
Set type: proteins located in a subcellular compartment
Resource: http://compartments.jensenlab.org/

Genes (15):
- ANXA11 (annexin A11)
- AZU1 (azurocidin 1)
- DEFA1 (defensin alpha 1)
- DEFA1B (defensin alpha 1B)
- DEFA4 (defensin alpha 4)
- HEXA (hexosaminidase subunit alpha)
- HEXB (hexosaminidase subunit beta)
- MPO (myeloperoxidase)
- PRSS57 (serine protease 57)
- SNAP23 (synaptosome associated protein 23)
- STX3 (syntaxin 3)
- STX7 (syntaxin 7)
- STXBP2 (syntaxin binding protein 2)
- VAMP7 (vesicle associated membrane protein 7)
- VAMP8 (vesicle associated membrane protein 8)

Gene list: Azurophil granule
